# graft-versus-host disease

Organism: Xenopus laevis
Source: Alliance of Genome Resources disease annotations
Evidence codes: IEA electronic annotation

An immune system disease that is characterized by recognition by mature donor T cells, that contaminate the allogeneic bone marrow, of the recipient's tissue as foreign, causing a severe inflammatory disease characterized by rashes, diarrhea, and liver disease, and that has material basis in an associated with variation in the interleukin-10 gene (IL10) on chromosome 1q32.

Associated genes (39):
- abo.2.L (ABO, alpha 1-3-N-acetylgalactosaminyltransferase and alpha 1-3-galactosyltransferase gene 2 L homeolog): implicated via orthology, IEA based on ABO (Hsa)
- abo.3.L (ABO, alpha 1-3-N-acetylgalactosaminyltransferase and alpha 1-3-galactosyltransferase gene 3 L homeolog): implicated via orthology, IEA based on ABO (Hsa)
- abo.4.L (ABO, alpha 1-3-N-acetylgalactosaminyltransferase and alpha 1-3-galactosyltransferase gene 4 L homeolog): implicated via orthology, IEA based on ABO (Hsa)
- abop.L: implicated via orthology, IEA based on ABO (Hsa)
- adipoq.L (adiponectin, C1Q and collagen domain containing L homeolog): marker via orthology, IEA based on ADIPOQ (Hsa)
- adipoq.S (adiponectin, C1Q and collagen domain containing S homeolog): marker via orthology, IEA based on ADIPOQ (Hsa)
- apoa4.L (apolipoprotein A4 L homeolog): marker via orthology, IEA based on APOA4 (Hsa)
- apoa4.S (apolipoprotein A4 S homeolog): marker via orthology, IEA based on APOA4 (Hsa)
- ctla4.L (cytotoxic T-lymphocyte associated protein 4 L homeolog): implicated via orthology, IEA based on CTLA4 (Hsa)
- ctla4.S (cytotoxic T-lymphocyte associated protein 4 S homeolog): implicated via orthology, IEA based on CTLA4 (Hsa)
- f3.L (coagulation factor III (thromboplastin, tissue factor) L homeolog): marker via orthology, IEA based on F3 (Hsa)
- f3.S (coagulation factor III (thromboplastin, tissue factor) S homeolog): marker via orthology, IEA based on F3 (Hsa)
- fas.S (Fas cell surface death receptor S homeolog): marker via orthology, IEA based on FAS (Hsa)
- faslg.L (Fas ligand L homeolog): marker via orthology, IEA based on FASLG (Hsa)
- faslg.S (Fas ligand S homeolog): marker via orthology, IEA based on FASLG (Hsa)
- gstm1.S (glutathione S-transferase mu 1 S homeolog): implicated via orthology, IEA based on GSTM1 (Hsa)
- hgf.L (hepatocyte growth factor L homeolog): implicated via orthology, IEA based on HGF (Hsa)
- hgf.S (hepatocyte growth factor S homeolog): implicated via orthology, IEA based on HGF (Hsa)
- ifng.L (interferon gamma L homeolog): implicated via orthology, IEA based on IFNG (Hsa)
- ifng.S (interferon gamma S homeolog): implicated via orthology, IEA based on IFNG (Hsa)
- il10.L (interleukin 10 L homeolog): implicated via orthology, IEA based on IL10 (Hsa) | marker via orthology, IEA based on IL10 (Hsa)
- il10.S (interleukin 10 S homeolog): implicated via orthology, IEA based on IL10 (Hsa) | marker via orthology, IEA based on IL10 (Hsa)
- il10rb.L (interleukin 10 receptor subunit beta L homeolog): implicated via orthology, IEA based on IL10RB (Hsa)
- il10rb.S (interleukin 10 receptor subunit beta S homeolog): implicated via orthology, IEA based on IL10RB (Hsa)
- mki67.L (marker of proliferation Ki-67 L homeolog): implicated via orthology, IEA based on MKI67 (Hsa)
- mki67.S (marker of proliferation Ki-67 S homeolog): implicated via orthology, IEA based on MKI67 (Hsa)
- mthfr.L (methylenetetrahydrofolate reductase (NAD(P)H) L homeolog): implicated via orthology, IEA based on MTHFR (Hsa)
- mthfr.S (methylenetetrahydrofolate reductase (NAD(P)H) S homeolog): implicated via orthology, IEA based on MTHFR (Hsa)
- nr3c1.L (nuclear receptor subfamily 3 group C member 1 L homeolog): implicated via orthology, IEA based on NR3C1 (Hsa)
- nr3c1.S (nuclear receptor subfamily 3 group C member 1 S homeolog): implicated via orthology, IEA based on NR3C1 (Hsa)
- pdgfb.L (platelet derived growth factor subunit B L homeolog): marker via orthology, IEA based on PDGFB (Hsa)
- pdgfb.S (platelet derived growth factor subunit B S homeolog): marker via orthology, IEA based on PDGFB (Hsa)
- ptpn22.L (protein tyrosine phosphatase non-receptor type 22 L homeolog): implicated via orthology, IEA based on PTPN22 (Hsa)
- sell.L (selectin L L homeolog): marker via orthology, IEA based on SELL (Hsa)
- sell.S (selectin L S homeolog): marker via orthology, IEA based on SELL (Hsa)
- tp53.L (tumor protein p53 L homeolog): marker via orthology, IEA based on TP53 (Hsa)
- tp53.S (tumor protein p53 S homeolog): marker via orthology, IEA based on TP53 (Hsa)
- vegfa.L (vascular endothelial growth factor A L homeolog): marker via orthology, IEA based on VEGFA (Hsa)
- vegfa.S (vascular endothelial growth factor A S homeolog): marker via orthology, IEA based on VEGFA (Hsa)

Identifier: DOID:0081267
Synonyms: Graft-Versus-Host Diseases; Graft vs Host Disease; Graft-vs-Host Diseases; GVHD; GVHDS; Homologous Wasting Disease
Parent terms: is a immune system disease
